Pavo cristatus: curated Gene Ontology annotations
Source: UniProt-GOA
Evidence codes: ISS sequence or structural similarity

extracellular region (cellular component, GO:0005576)
- PRL (Prolactin): located in, ISS
